Organism: Candida albicans SC5314
Source: Gene Ontology annotations
Aspect: biological process
Evidence codes: IBA biological aspect of ancestor; IEA electronic annotation

Genes annotated directly (5):
- ATG1 (serine/threonine protein kinase): involved in, IBA
- BCY1 (cAMP-dependent protein kinase regulatory subunit): acts upstream of or within, IEA
- MNL1 (Mnl1p): involved in, IBA
- MSN4 (stress-responsive transcriptional activator): involved in, IBA
- PDE2 (3',5'-cyclic-nucleotide phosphodiesterase): acts upstream of or within, IEA

Further genes annotated to more specific terms (261):
ADR1 AFT2 AHR1 ALO1 APG7 APM1 ARC40 ARP2 ASC1 ASH1 ATG11 ATG13 ATG18 ATG5 AUT7 BIG1 BNA4 BNI1 BNI4 BRE1 BRG1 BUD20 CAALFM_C103870CA CAALFM_C110710CA CAALFM_C110880WA
CAALFM_C111120CA CAALFM_C300790WA CAALFM_C302290WA CAALFM_C302760CA CAALFM_C305450CA CAALFM_C307670WA CAALFM_C402670WA CAALFM_C503480CA CAALFM_C505510CA CAALFM_C602980CA CAALFM_CR01130WA CAALFM_CR03180WA CAALFM_CR07570WA CAALFM_CR08050CA CAALFM_CR08430WA CAALFM_CR08680CA CAS4 CAT1 CBK1 CCR4 CCT8 CDC14 CDC19 CDC39 CDC5
CDS1 CEK1 CEK2 CFL1 CGA1 CHO1 CHT2 CLA4 CMP1 CPH1 CPP1 CRZ1 CSC25 CSI2 CSR1 CST20 CYR1 CZF1 DAC1 DCK1 DCK2 DDR48 DIP2 DSE1 DYN1
ECM25 ECM29 ECM33 ECM4 EDC3 EFG1 ENP1 ERG1 ERG13 ERG5 ESC4 ESS1 FAB1 FBP1 FCR1 FCY2 FET3 FET31 FET33 FET34 FET99 FGR10 FGR12 FGR13 FGR14
FGR15 FGR16 FGR17 FGR18 FGR2 FGR22 FGR23 FGR24 FGR27 FGR28 FGR29 FGR3 FGR32 FGR34 FGR37 FGR38 FGR39 FGR41 FGR46 FGR47 FGR50 FGR51 FGR6-10 FGR6-3 FGR6-4
FRP1 FTR1 GAL10 GCN1 GCN4 GIR2 GLN3 GOA1 GPA2 GPI7 GPR1 GTR1 GUP1 HDA1 HEX3 HGT12 HSL1 HST7 HYM1 IAH1 IMH3 IPT1 IRS4 KAR3 KEM1
KIC1 KIP4 KOG1 KRE5 LIP5 MAL2 MBF1 MDS3 MEP1 MEP2 MHP1 MKC1 MLT1 MNN2 MOB2 MP65 MRP2 MYO5 NDH51 NIK1 NOC2 NPR2 NRG1 NRG2 OCH1
OLE1 PEP7 PEP8 PES1 PGA26 PHHB PHO4 PIN4 PLD1 PMT1 PMT6 POB3 POP2 PSD1 PSD2 PTC8 RAP1 RAS2 RAV2 RCK2 RDI1 REG1 RFG1 RHB1 RIM101
RIM15 RIM8 RIM9 RNR1 RPL16A RPL6 RPO21 RSR1 RTA4 SAK1 SCH9 SDS24 SEF1 SEH1 SET3 SHA3 SHE3 SIN3 SIT4 SKN7 SMC5 SMF11 SNF4 SNF5 SNQ2
SNT1 SOD1 SOG2 SPT5 SPT6 SRG1 SRR1 SSK1 SSU1 STE13 STE23 SUR7 SYG1 TFG1 TOP2 TPI1 TPK2 TPS2 TSA1 TSA1B TSC11 TSC2 TUP1 UBR1 UME6
VID27 VMA7 VPS34 VPS41 VPS52 VRP1 WAL1 YTM1 ZCF11 ZCF23 ZRC1

GO term: response to starvation
Any process that results in a change in state or activity of a cell or an organism (in terms of movement, secretion, enzyme production, gene expression, etc.) as a result of a starvation stimulus, deprivation of nourishment.
Identifier: GO:0042594
Parent terms: is a response to stress; is a response to nutrient levels
Child terms with annotated genes: cellular response to starvation (252); filamentous growth of a population of unicellular organisms in response to starvation (209); response to metal ion starvation (2); response to amino acid starvation (6)
